multiple types of congenital heart defects 6
Rattus norvegicus, Rat Genome Database disease ontology annotations

A congenital heart disease that is characterized by a congenital cardiac malformation characterized by atrioventricular concordance and ventriculoarterial discordance and that has material basis in heterozygous mutation in the GDF1 gene on chromosome 19p13.

Identifier: DOID:0060772
Synonyms: CHTD6; congenital heart defects, multiple types, 6; dextro-looped transposition of the great arteries 3; DTGA3
Parent terms: is a autosomal dominant disease; is a dextro-looped transposition of the great arteries; is a Congenital Heart Defects, Multiple Types
Evidence codes: ISO sequence orthology

Genes annotated directly (1):
- Gdf1 (growth differentiation factor 1): ISO from OMIM
